Organism: Homo sapiens
Source: Harmonizome dataset NURSA Protein Complexes
Set type: protein complex
Association: protein-protein complex associations by identification of protein in complex recovered using IP-MS
Measurement: protein complex by immuno-precipitation followed by mass spectrometry

Genes (116):
- GTF3C1 (general transcription factor IIIC subunit 1)
- MDC1 (mediator of DNA damage checkpoint 1)
- DPY30 (dpy-30 histone methyltransferase complex regulatory subunit)
- TCOF1 (treacle ribosome biogenesis factor 1)
- TOP2A (DNA topoisomerase II alpha)
- EP400 (E1A binding protein p400)
- MATR3 (matrin 3)
- HIRA (histone cell cycle regulator)
- BACC1 (BPTF associated chromatin complex component 1)
- DDX5 (DEAD-box helicase 5)
- HDAC1 (histone deacetylase 1)
- GATAD2A (GATA zinc finger domain containing 2A)
- RBM28 (RNA binding motif protein 28)
- TAF6 (TATA-box binding protein associated factor 6)
- TPR (translocated promoter region, nuclear basket protein)
- CSTF2 (cleavage stimulation factor subunit 2)
- TUBB6 (tubulin beta 6 class V)
- BPTF (bromodomain PHD finger transcription factor)
- MTA2 (metastasis associated 1 family member 2)
- RPS3 (ribosomal protein S3)
- INTS1 (integrator complex subunit 1)
- LMNA (lamin A/C)
- PPP1R12A (protein phosphatase 1 regulatory subunit 12A)
- HNRNPM (heterogeneous nuclear ribonucleoprotein M)
- MITF (melanocyte inducing transcription factor)
- CTR9 (CTR9 component of Paf1/RNA polymerase II complex)
- HCFC1 (host cell factor C1)
- ELOA (elongin A)
- CCAR1 (cell division cycle and apoptosis regulator 1)
- NUMA1 (nuclear mitotic apparatus protein 1)
- SMARCA5 (SNF2 related chromatin remodeling ATPase 5)
- RBBP4 (RB binding protein 4, chromatin remodeling factor)
- CHTOP (chromatin target of PRMT1)
- TOX (thymocyte selection associated high mobility group box)
- TAF9 (TATA-box binding protein associated factor 9)
- ZBTB43 (zinc finger and BTB domain containing 43)
- HNRNPU (heterogeneous nuclear ribonucleoprotein U)
- PPP1R10 (protein phosphatase 1 regulatory subunit 10)
- SIN3A (SIN3 transcription regulator family member A)
- SMARCC2 (SWI/SNF related BAF chromatin remodeling complex subunit C2)
- POLR2E (RNA polymerase II, I and III subunit E)
- TUBA1C (tubulin alpha 1c)
- CDC73 (cell division cycle 73)
- ADNP (activity dependent neuroprotector homeobox)
- HDAC2 (histone deacetylase 2)
- DSP (desmoplakin)
- ACTB (actin beta)
- TUBB4B (tubulin beta 4B class IVb)
- VIM (vimentin)
- U2AF1 (U2 small nuclear RNA auxiliary factor 1)
- RRBP1 (ribosome binding protein 1)
- LMNB1 (lamin B1)
- TUBB (tubulin beta class I)
- MED1 (mediator complex subunit 1)
- SMC3 (structural maintenance of chromosomes 3)
- TARDBP (TAR DNA binding protein)
- TP53BP1 (tumor protein p53 binding protein 1)
- H1-2 (H1.2 linker histone, cluster member)
- SCYL2 (SCY1 like pseudokinase 2)
- RBMXL1 (RBMX like 1)
- FSTL5 (follistatin like 5)
- EPRS1 (glutamyl-prolyl-tRNA synthetase 1)
- PUF60 (poly(U) binding splicing factor 60)
- TUBB3 (tubulin beta 3 class III)
- HSP90AA1 (heat shock protein 90 alpha family class A member 1)
- MRGBP (MRG domain binding protein)
- HSPB1 (heat shock protein family B (small) member 1)
- TOX3 (TOX high mobility group box family member 3)
- ACTG1 (actin gamma 1)
- CSTF1 (cleavage stimulation factor subunit 1)
- ZFP91 (ZFP91 zinc finger protein, atypical E3 ubiquitin ligase)
- CSTF3 (cleavage stimulation factor subunit 3)
- WIZ (WIZ zinc finger)
- RFC3 (replication factor C subunit 3)
- KIF20A (kinesin family member 20A)
- ACTL6A (actin like 6A)
- IARS1 (isoleucyl-tRNA synthetase 1)
- HNRNPA1 (heterogeneous nuclear ribonucleoprotein A1)
- SFPQ (splicing factor proline and glutamine rich)
- HNRNPUL2 (heterogeneous nuclear ribonucleoprotein U like 2)
- RPL7A (ribosomal protein L7a)
- HMGXB4 (HMG-box containing 4)
- PFKP (phosphofructokinase, platelet)
- HSPA1L (heat shock protein family A (Hsp70) member 1 like)
- KPNA1 (karyopherin subunit alpha 1)
- FLNA (filamin A)
- EXOSC10 (exosome component 10)
- RBM39 (RNA binding motif protein 39)
- TOX4 (TOX high mobility group box family member 4)
- ARID1A (AT-rich interaction domain 1A)
- CHD4 (chromodomain helicase DNA binding protein 4)
- HSPA1B (heat shock protein family A (Hsp70) member 1B)
- DDX21 (DExD-box helicase 21)
- DDX3X (DEAD-box helicase 3 X-linked)
- MTA3 (metastasis associated 1 family member 3)
- MSH6 (mutS homolog 6)
- CEP44 (centrosomal protein 44)
- HSPA5 (heat shock protein family A (Hsp70) member 5)
- MBD3 (methyl-CpG binding domain protein 3)
- LEO1 (LEO1 component of Paf1/RNA polymerase II complex)
- HSPA8 (heat shock protein family A (Hsp70) member 8)
- CPSF1 (cleavage and polyadenylation specific factor 1)
- H2BC8 (H2B clustered histone 8)
- PAF1 (PAF1 component of Paf1/RNA polymerase II complex)
- WDR82 (WD repeat domain 82)
- H2AZ2 (H2A.Z variant histone 2)
- NUCLEOLIN (nucleolin multifunctional protein)
- PCBP2 (poly(rC) binding protein 2)
- EEF1A1 (eukaryotic translation elongation factor 1 alpha 1)
- SAMD1 (sterile alpha motif domain containing 1)
- SKIC8 (SKI8 subunit of superkiller complex)
- HSPA9 (heat shock protein family A (Hsp70) member 9)
- RPL8 (ribosomal protein L8)
- TRIM28 (tripartite motif containing 28)
- GATAD2B (GATA zinc finger domain containing 2B)
- SMARCA4 (SWI/SNF related BAF chromatin remodeling complex subunit ATPase 4)

Gene set: BL4224 (BPTF)
